Organism: Sus scrofa
Source: Gene Ontology annotations
Aspect: biological process
Evidence codes: IEA electronic annotation

Genes annotated directly: involved in, IEA (5):
- DLL4 (delta like canonical Notch ligand 4)
- MMRN2 (multimerin 2)
- NGFR (nerve growth factor receptor)
- PDCD10 (programmed cell death 10)
- THBS1 (thrombospondin 1)

GO term: negative regulation of blood vessel endothelial cell proliferation involved in sprouting angiogenesis
Any process that stops, prevents or reduces the frequency, rate or extent of blood vessel endothelial cell proliferation involved in sprouting angiogenesis.
Identifier: GO:1903588
Synonyms: down regulation of blood vessel endothelial cell proliferation involved in sprouting angiogenesis; down-regulation of blood vessel endothelial cell proliferation involved in sprouting angiogenesis; downregulation of blood vessel endothelial cell proliferation involved in sprouting angiogenesis
Parent terms: is a negative regulation of endothelial cell proliferation; is a regulation of blood vessel endothelial cell proliferation involved in sprouting angiogenesis
Regulates: negatively regulates blood vessel endothelial cell proliferation involved in sprouting angiogenesis
